ACTBL2
Homo sapiens, Enrichr library BioPlex 2017

Set type: proteins that physically interact with the named protein or belong to its complex
Resource: http://bioplex.hms.harvard.edu/

Genes (117):
- CCT3 (chaperonin containing TCP1 subunit 3)
- GC (GC vitamin D binding protein)
- MAGEA10 (MAGE family member A10)
- SCMH1 (Scm polycomb group protein homolog 1)
- CAPNS2 (calpain small subunit 2)
- GSN (gelsolin)
- CCT8 (chaperonin containing TCP1 subunit 8)
- PFN2 (profilin 2)
- IL36A (interleukin 36 alpha)
- SRD5A1 (steroid 5 alpha-reductase 1)
- TMEM70 (transmembrane protein 70)
- CCT2 (chaperonin containing TCP1 subunit 2)
- SUV39H2 (SUV39H2 histone lysine methyltransferase)
- GDF9 (growth differentiation factor 9)
- DNLZ (DNL-type zinc finger)
- BCL7A (BAF chromatin remodeling complex subunit BCL7A)
- GTF2E2 (general transcription factor IIE subunit 2)
- SPATA22 (spermatogenesis associated 22)
- HOXD4 (homeobox D4)
- RBM17 (RNA binding motif protein 17)
- ZNF517 (zinc finger protein 517)
- FBXO40 (F-box protein 40)
- TAS2R7 (taste 2 receptor member 7)
- RNASE3 (ribonuclease A family member 3)
- AFM (afamin)
- CCT6A (chaperonin containing TCP1 subunit 6A)
- VIP (vasoactive intestinal peptide)
- VHL (von Hippel-Lindau tumor suppressor)
- IL17RE (interleukin 17 receptor E)
- SMARCA2 (SWI/SNF related BAF chromatin remodeling complex subunit ATPase 2)
- CAP2 (cyclase associated actin cytoskeleton regulatory protein 2)
- YEATS4 (YEATS domain containing 4)
- CDK10 (cyclin dependent kinase 10)
- DEFB127 (defensin beta 127)
- VAV1 (vav guanine nucleotide exchange factor 1)
- PHF19 (PHD finger protein 19)
- ATP5F1D (ATP synthase F1 subunit delta)
- RNF217 (ring finger protein 217)
- SSH1 (slingshot protein phosphatase 1)
- NOX4 (NADPH oxidase 4)
- GPR141 (G protein-coupled receptor 141)
- CCT4 (chaperonin containing TCP1 subunit 4)
- ZMAT5 (zinc finger matrin-type 5)
- TEX264 (testis expressed 264, ER-phagy receptor)
- DUSP10 (dual specificity phosphatase 10)
- NEXN (nexilin F-actin binding protein)
- POLH (DNA polymerase eta)
- MPZL1 (myelin protein zero like 1)
- COBL (cordon-bleu WH2 repeat protein)
- SRCAP (Snf2 related CREBBP activator protein)
- ZNF428 (zinc finger protein 428)
- WASL (WASP like actin nucleation promoting factor)
- RC3H2 (ring finger and CCCH-type domains 2)
- DEFA6 (defensin alpha 6)
- LPGAT1 (lysophosphatidylglycerol acyltransferase 1)
- CFL1 (cofilin 1)
- ACTA2 (actin alpha 2, smooth muscle)
- CYP1A1 (cytochrome P450 family 1 subfamily A member 1)
- BUB3 (BUB3 mitotic checkpoint protein)
- C9orf43 (chromosome 9 open reading frame 43)
- MYO6 (myosin VI)
- ATG3 (autophagy related 3)
- TMOD3 (tropomodulin 3)
- CCT7 (chaperonin containing TCP1 subunit 7)
- BCL7C (BAF chromatin remodeling complex subunit BCL7C)
- NCAPD3 (non-SMC condensin II complex subunit D3)
- NXF5 (nuclear RNA export factor 5)
- THAP4 (THAP domain containing 4)
- DHX57 (DExH-box helicase 57)
- PNMA1 (PNMA family member 1)
- ADA (adenosine deaminase)
- HIPK2 (homeodomain interacting protein kinase 2)
- DCTN3 (dynactin subunit 3)
- CCT6B (chaperonin containing TCP1 subunit 6B)
- POTEF (POTE ankyrin domain family member F)
- UQCRB (ubiquinol-cytochrome c reductase binding protein)
- SLC25A2 (solute carrier family 25 member 2)
- RPL15 (ribosomal protein L15)
- LRRC20 (leucine rich repeat containing 20)
- RNF31 (ring finger protein 31)
- CCDC90B (coiled-coil domain containing 90B)
- CYP51A1 (cytochrome P450 family 51 subfamily A member 1)
- COXFA4L2 (cytochrome c oxidase hypoxia associated subunit FA4L2)
- TMCC2 (transmembrane and coiled-coil domain family 2)
- MAP3K4 (mitogen-activated protein kinase kinase kinase 4)
- INTS10 (integrator complex subunit 10)
- GEMIN2 (gem nuclear organelle associated protein 2)
- PPP1R1B (protein phosphatase 1 regulatory inhibitor subunit 1B)
- SLC25A11 (solute carrier family 25 member 11)
- LSP1 (lymphocyte specific protein 1)
- SLC30A6 (solute carrier family 30 member 6)
- HSD17B3 (hydroxysteroid 17-beta dehydrogenase 3)
- SMARCD1 (SWI/SNF related BAF chromatin remodeling complex subunit D1)
- DUSP19 (dual specificity phosphatase 19)
- CAP1 (cyclase associated actin cytoskeleton regulatory protein 1)
- CCDC34 (coiled-coil domain containing 34)
- BCL7B (BAF chromatin remodeling complex subunit BCL7B)
- TPGS2 (tubulin polyglutamylase complex subunit 2)
- PTTG1 (PTTG1 regulator of sister chromatid separation, securin)
- THRB (thyroid hormone receptor beta)
- ACTR10 (actin related protein 10)
- HTR1E (5-hydroxytryptamine receptor 1E)
- LRRC39 (leucine rich repeat containing 39)
- TWF2 (twinfilin actin binding protein 2)
- CLDN18 (claudin 18)
- PDCL3 (phosducin like 3)
- HOMER1 (homer scaffold protein 1)
- DBN1 (drebrin 1)
- RAD21 (RAD21 cohesin complex component)
- REG3A (regenerating family member 3 alpha)
- FBXL5 (F-box and leucine rich repeat protein 5)
- PPIAL4G (peptidylprolyl isomerase A like 4G)
- PHACTR2 (phosphatase and actin regulator 2)
- VEGFA (vascular endothelial growth factor A)
- ODF4 (outer dense fiber of sperm tails 4)
- MUC1 (mucin 1, cell surface associated)
- ACP1 (acid phosphatase 1)
